nociceptin receptor activity
Rattus norvegicus, Gene Ontology annotations

Combining with the peptide nociceptin, and transmitting the signal across the membrane by activating an associated G-protein.

Identifier: GO:0001626
Synonyms: nociceptin/orphanin-FQ receptor activity; OFQ receptor activity; ORPH receptor; orphanin-FQ receptor activity
Parent terms: is a G protein-coupled opioid receptor activity; is a G protein-coupled peptide receptor activity
Aspect: molecular function
Evidence codes: IBA biological aspect of ancestor; IEA electronic annotation; ISO sequence orthology; ISS sequence or structural similarity

Genes annotated directly (1):
- Oprl1 (opioid related nociceptin receptor 1): enables, IEA; ISS; IBA; ISO
